Organism: Homo sapiens
Source: ChEA3 tissue library, skin
Content: genes co-expressed with the factor in samples of this tissue

Co-expressed genes (300):
HNRNPMP2, SRPRB, PSMD10P3, SAR1A, GOLIM4, DNAJC3, ANGPTL6, SEC22B, DKK1, SPCS2P4, RP11-69L16.5, HSP90AA6P, AP000350.10, GAPDHP72, EXTL2, MTCH2, GGT4P, RP11-692C23.1, BICC1, RP11-762B21.5, FKBP1C, ACTBP14, ACTG1P11, ACTG1P2, SSU72P1,
PSME2P2, RPL3P3, RP11-64K7.1, RWDD2B, GAPDHP38, TRIM5, RP11-439L8.2, SLC25A5P1, NPFF, STEAP1B, SKP1, RP11-12M9.4, BAG2, CALU, EEF1A1P8, FAM216A, SNX5P1, RANP3, LYL1, RAET1K, CAPZA1, RP11-611O2.3, ACTBP1, RPS16P9, CTA-242H14.1,
SDHD, RP11-339A7.1, RP11-79P5.10, RP11-288E14.2, MRPL13, RP11-405A12.1, CH17-12M21.1, RP11-344G13.2, COPS6, PSG10P, ARL17B, RPL21P7, ACTBP7, TUBBP1, EEF1A1P28, ILK, ACTG1P21, ACTBP11, COLEC10, COQ5, ARPC3P5, GAPDHP64, NDUFV2P1, CTTN, RPL21P123,
RPL15P20, GAPDHP21, TMEM263, FTLP15, ARF4, EIF4A1P4, ANXA2P3, PSMA5, ANXA2P1, ZNF610, RP13-585F24.1, PDCL3P1, RP11-488L18.1, AC079834.1, FAM114A1, COPB2, RPL23AP93, CDIPTOSP, LSM12, RP11-745O10.4, LILRA2, HNRNPCP6, AK4P2, ACTBP9, EEF1GP1,
RP11-553P9.1, GAPDHP70, GAPDHP1, RP5-1057J7.1, PRDX3, GAPDHP61, LDAH, TXLNA, EEF1A1P14, NIPAL3, GAPDHP73, EEF1A1P22, EEF1A1P36, CFL2, RP11-320A16.1, RPL36AP15, EEF1A1P25, MOCS2, BLOC1S3, TWSG1, RP11-114H7.1, AC006445.7, CTD-2063L20.1, RP11-49K24.6, HSPE1P3,
RAP2B, RPS4Y2, EEF1A1P38, RPL24P2, IFT52, FTLP2, RPL9P2, ANXA2P2, HSPA8P7, EID1, RP11-85G20.2, AC018738.2, RP11-415K20.1, USP9YP10, CDK7P1, EEF1A1P2, RPL5P1, FKBP7, GAPDHP74, FTLP3, RPL12P27, KBTBD3, YIPF5, ARL3, AK6,
RP11-247I13.3, GTF3C6, ARID5B, GTF2A2, RP13-93L13.2, GAPDHP65, AXL, TRMT61B, RP11-288D15.1, RP11-268P4.2, SYNJ2BP-COX16, MTCO3P13, AC067945.3, GPX1P1, RPL5P30, RPL12P18, EIF5AP2, OR7E21P, RP11-500M8.7, C6orf62, PARK7, RPL15P3, UBE4A, PSMA3, EEF1A1P30,
RP11-175P19.2, RP11-302I18.1, GAPDHP60, NPM1P33, POMP, MTPAP, RPL29P30, RP11-169K16.8, RPL4P5, HNRNPKP4, RP1-228H13.1, RP11-66N11.6, ESD, COLGALT1, RP11-483G21.3, RP11-488L18.6, AP000436.4, RP11-234B24.6, CYP2T1P, HSPA8P9, CTD-2192J16.15, AGBL4, RP11-362F19.2, TNFRSF11B, SNRPEP2,
RPSAP53, RPL5P17, TXNDC9, CAV1, RPS4XP20, AZU1, WASHC3, RP11-119H12.1, RPL5P9, EEF1A1P19, INSYN2B, NQO1, CNOT9, TMSB4XP4, BEX3, PRXL2C, UBE2NP1, TVP23A, ZNF221, EEF1A1P42, ACTG1P19, HSPA8P8, RPL7P47, RPL23AP8, TCTA,
DEMA1, PAFAH1B2, EIF3I, SIM2, RPL5P31, RARS1, RP11-665C16.9, RP11-78H18.2, EEF1A1P9, AP002884.2, MISO1, CUL2, PDXDC2P, CHRM2, RP11-229M1.2, COMMD3-BMI1, TMEM242, RP11-267J23.1, DNAJA1P3, SOD1, RP11-364M6.1, GLRA2, MED31, TBXA2R, ZNF557,
RP5-878I13.1, ARPC3P2, BTF3P14, PKMP5, CTC-543D15.1, ADRA1A, FRG1JP, PPIAP6, EEF1A1P33, TUBB2BP1, NABP1, RP11-447H19.2, RP11-378G13.2, ALG8, COPB1, RP11-256G5.1, RP11-118H4.1, URGCP-MRPS24, IFT74, MYL12BP2, ACTG1P15, MRPS10P2, RP11-170L3.4, RSPH14, SNRPE,
TSPYL1, RPL3P1, HPF1, RP5-988G15.1, CTC-451P13.1, GPX8, CDK5P1, RP11-131O15.2, FAM171B, NPM1P19, RP11-400K9.1, CAMK2D, LDHA, LGALS1, NYAP2, PBLD, UTP11, ZMAT5, KRT8P32, BRCC3, TCEAL1, YWHAZP6, PPIAP14, EIF2B3, RPL3P5

Transcription factor: ZNF804A (zinc finger protein 804A)
